Structure: lamina forming neuroblast
Species: Drosophila melanogaster
Database: Alliance of Genome Resources curated wild-type expression
Description: A neuroblast that is the precursor of the lamina. The neuroblasts that give rise to the lamina neurons are located in the lateral edge of the larval outer optic anlage.
Identifier: FBbt:00001942
Synonyms: lamina precursor cell; LPC
Parent terms: is a outer optic anlage neuroblast

Genes expressed here (5):
- geminin (geminin): (wandering third instar larval stage, immunohistochemistry) PMID:16141238
- CycB (Cyclin B): (wandering third instar larval stage, immunohistochemistry) PMID:16141238
- dup (double parked): (wandering third instar larval stage, immunohistochemistry) PMID:16141238
- gcm (glial cells missing): (third instar larval stage, immunohistochemistry) PMID:16242405; (third instar larval stage, in situ reporter) PMID:16242405; 1 more
- gcm2 (gcm2): (third instar larval stage, RNA in situ) PMID:16242405
